regulation of cytokine production involved in immune response
Sus scrofa, Gene Ontology annotations

Any process that modulates the frequency, rate, or extent of cytokine production that contributes to an immune response.

Identifier: GO:0002718
Parent terms: is a regulation of cytokine production; is a regulation of production of molecular mediator of immune response
Regulates: regulates cytokine production involved in immune response
Child terms with annotated genes: negative regulation of cytokine production involved in immune response (11); positive regulation of cytokine production involved in immune response (34); regulation of T cell cytokine production (22); regulation of natural killer cell cytokine production (3); regulation of dendritic cell cytokine production (5); regulation of macrophage cytokine production (7); regulation of mast cell cytokine production (1)
Aspect: biological process
Evidence codes: IEA electronic annotation

Genes annotated directly (1):
- TNFRSF1B (TNF receptor superfamily member 1B): involved in, IEA

Further genes annotated to more specific terms (46):
IL18R1, IL1B, TNF, HFE, TBX21, IL10, CLEC7A, SECTM1, TGFB2, IFNB1, SLAMF1, CALHM6, TGFB1, MIF, CLNK, DDX21, SPHK2, RIGI, TRIM6, CCR2, DENND1B, IRF5, CD226, TGFB3, CD81,
SMAD7, XCL1, FOXP3, IL1R1, WNT5A, INAVA, LACC1, PLCG2, TRPM4, TRAF2, IL4, MALT1, KIT, TRAF6, F2RL1, LAPTM5, IL18, SCIMP, CD74, RSAD2, SEMA7A
